Organism: Mus musculus
Source: MSigDB 2026.2.Mm, GO biological process

Members (309):
Aacs, Abca12, Abcc8, Abcg1, Acvr1c, Acvr2b, Adcy5, Adcy8, Adipoq, Adipor2, Adnp, Adra2a, Ager, Agt, Akt1, Aldoa, Ang2, Angpt2, Apoa2, Apob, Apoc3, Aqp4, Arrb1, Arv1, Asb3,
Atg7, Bad, Baiap3, Birc5, Brsk2, C1qtnf12, C2cd2l, Cacna1c, Cacna1d, Cacna1e, Cacna2d1, Cacng4, Calcrl, Camk2n1, Camp, Car1, Cartpt, Casp3, Casp6, Casr, Cat, Ccdc186, Ccl2, Cdk16, Cdt1,
Cga, Col1a1, Col6a2, Cpe, Crh, Crhr2, Cst3, Ctsl, Cyba, Cyp7a1, Dynll1, Efna5, Egr1, Eif2b1, Eif2b2, Eif2b3, Eif2b4, Eif2b5, Elavl1, Endog, Eny2, Ep300, Epha5, Ern1, Extl3,
Fam3a, Fam3c, Fbp1, Fkbp1b, Foxa2, Foxo3, Fshb, Fshr, Fto, G6pc1, Gas6, Gata4, Gcg, Gck, Gckr, Gclc, Gclm, Ghrhr, Ghrl, Gip, Gipr, Gjd3, Glp1r, Glul, Gnas,
Got1, Gpam, Gper1, Gpld1, Gpr27, Gpr39, Gpr68, Gpr82, Gprc6a, Gpx1, Gria1, Grk2, Gstp1, Guca2b, Gys2, Hcfc1, Hid1, Hif1a, Hmga1, Hmgcr, Hmgcs2, Hmgn3, Hnf1a, Hnf1b, Hnf4a,
Icam1, Igf1, Igf1r, Il1b, Ildr2, Ins1, Irs2, Itga2, Jagn1, Jmjd8, Kat5, Kat7, Kcnb1, Kcnj11, Kcnk16, Keap1, Khk, Kif5b, Klf7, Lcn2, Lep, Lepr, Lin28a, Lrp1, Lrp5,
Mafa, Map1b, Map4k4, Mapk13, Mir130a, Mir192, Mir200a, Mir27a, Mir320, Mir337, Mir369, Mir379, Mir410, Mir532, Mlxipl, Mpc2, Mrgpre, Mup1, Mup11, Mup2, Mup3, Mup4, Mup5, Myh9, Myt1,
Nadk, Naglu, Ncf1, Ncf2, Ncoa6, Ndufaf2, Neurod1, Nfkb1, Nmu, Nmur1, Nnat, Nppa, Nptx1, Nr0b2, Nr1d1, Nr1h4, Nrxn1, Ogt, Oprk1, Osbp, Oxct1, Oxt, P2rx2, P2rx3, Pax2,
Pck1, Pck2, Pde1c, Pde3b, Pde4c, Pde8b, Pdx1, Pfkfb1, Pfkfb2, Pfkl, Pih1d1, Pik3ca, Pim3, Piwil4, Pla2g6, Plcb1, Ppara, Ppard, Ppp3ca, Ppp3cb, Prkaa1, Prkaa2, Prkaca, Prkca, Prkcb,
Prkce, Prkn, Prlh, Ptpmt1, Ptprn, Ptprn2, Rab11b, Rab11fip2, Rab11fip5, Rab34, Rac1, Rack1, Raf1, Rap1a, Rasal2, Rbm4, Reg3g, Rfx6, Rmi1, Rps6ka2, Rptor, Sarm1, Selenos, Selenot, Serpinf1,
Sesn2, Sgcb, Sidt2, Sin3a, Sirt1, Slc12a6, Slc12a7, Slc25a12, Slc26a6, Slc29a1, Slc2a2, Slc2a5, Slc30a8, Slc39a14, Slc9b2, Smad2, Smad3, Smad4, Smarca4, Smarcb1, Sod2, Sox4, Srebf1, Srf, Sri,
Star, Stx4a, Stxbp4, Sybu, Syt13, Syt4, Tbc1d1, Tcam1, Tcf7l2, Tgfb1, Tgs1, Thbs1, Tiam1, Tra2b, Trem2, Trh, Trpa1, Trpm4, Trpm5, Tunar, Txnip, Ucn3, Ucp2, Unc13b, Usf1,
Usf2, Vamp2, Vcam1, Vsnl1, Xbp1, Zbed3, Zbed6, Zbtb20, Zfp36l1

Set: GOBP_RESPONSE_TO_CARBOHYDRATE
response to carbohydrate
Exact source: GO:0009743
